Relations of Homo sapiens NPHP4 in curated interaction databases, through Pathway Commons

NPHP4 interacts with ACTB (IntAct) [PMID 21565611]; ACTC1 (IntAct) [PMID 21565611]; AIP (IntAct/BioGRID) [PMID 26638075]; BAG2 (IntAct/BioGRID) [PMID 26638075, 33961781]; BCAR1 (IntAct) [PMID 15661758]; CACYBP (IntAct/BioGRID) [PMID 26638075]; CCDC140 (BioGRID) [PMID 33961781]; CEP128 (IntAct/BioGRID) [PMID 26638075]; CEP164 (BioGRID) [PMID 22863007]; CEP89 (IntAct/BioGRID) [PMID 26638075]; CLUH (IntAct/BioGRID) [PMID 27173435]; DAAM1 (IntAct) [PMID 26644512]; DDB1 (IntAct/BioGRID) [PMID 22863007]; DNAJC7 (IntAct/BioGRID) [PMID 26638075, 28514442, 33961781]; ECT2 (IntAct/BioGRID) [PMID 27173435]; EGFR (BioGRID) [PMID 28065597]; FKBP4 (IntAct/BioGRID) [PMID 26638075]; FTL (BioGRID) [PMID 33961781]; GKAP1 (IntAct/BioGRID) [PMID 27173435]; HSP90AA1 (IntAct/BioGRID) [PMID 26638075]; HSP90AB1 (IntAct/BioGRID) [PMID 26638075]; HSPA1A (IntAct/BioGRID) [PMID 26638075]; HSPA1B (BioGRID) [PMID 26638075]; HSPA1L (IntAct/BioGRID) [PMID 26638075]; HSPA2 (IntAct/BioGRID) [PMID 26638075].
NPHP4 interacts with HSPA6 (IntAct/BioGRID) [PMID 26638075]; HSPA7 (BioGRID) [PMID 26638075]; HSPA8 (IntAct/BioGRID) [PMID 26638075]; INTU (IntAct) [PMID 26644512]; INVS (IntAct/BioGRID) [PMID 26638075]; IRS4 (IntAct/BioGRID) [PMID 26638075]; JADE1 (IntAct/BioGRID) [PMID 22654112]; LATS1 (BioGRID) [PMID 21555462]; LCN1 (BioGRID) [PMID 33961781]; MICAL1 (IntAct) [PMID 21565611]; NEK4 (IntAct/BioGRID) [PMID 27173435]; NPHP1 (IntAct/BioGRID/HPRD) [PMID 12244321, 15661758, 21357692, 26638075, 27173435, 33961781]; NUDC (IntAct/BioGRID) [PMID 26638075]; NUDCD2 (IntAct/BioGRID) [PMID 26638075]; NUDCD3 (IntAct/BioGRID) [PMID 26638075]; PIH1D1 (IntAct/BioGRID) [PMID 26638075]; PIPSL (BioGRID) [PMID 33961781]; PNMA2 (BioGRID) [PMID 33961781]; PPIA (BioGRID) [PMID 33961781]; PPP1CC (BioGRID) [PMID 30344098]; PPP4R2 (IntAct/BioGRID) [PMID 26496610]; PRKN (BioGRID) [PMID 35256949]; PRPS2 (BioGRID) [PMID 33961781]; PTGES3 (BioGRID) [PMID 33961781]; PTK2B (IntAct) [PMID 15661758].
NPHP4 interacts with RAF1 (IntAct/BioGRID) [PMID 27173435]; RHOJ (BioGRID) [PMID 31871319]; RPAP3 (IntAct/BioGRID) [PMID 26638075]; RPGR (IntAct/BioGRID) [PMID 20664800, 26638075, 27173435, 28514442, 33961781]; RPGRIP1 (IntAct/BioGRID/HPRD) [PMID 16339905, 21224891, 25018096, 26638075]; RPGRIP1L (IntAct/BioGRID) [PMID 16339905, 17558407, 26638075, 27173435]; RPP25L (IntAct/BioGRID) [PMID 27173435]; RUVBL1 (IntAct) [PMID 29959317]; SKAP1 (IntAct/BioGRID) [PMID 26186194, 28514442, 33961781]; SPATA7 (IntAct) [PMID 29899041]; SPIRE1 (IntAct) [PMID 26644512]; STIP1 (IntAct/BioGRID) [PMID 26638075]; SUGT1 (IntAct/BioGRID) [PMID 26638075]; SULT1C4 (BioGRID) [PMID 33961781]; TEFM (IntAct/BioGRID) [PMID 27173435]; TOP3B (BioGRID) [PMID 35748872]; TRIM37 (BioGRID) [PMID 32908313]; TRIM52 (BioGRID) [PMID 33961781]; TTC4 (IntAct/BioGRID) [PMID 26638075]; TUBAL3 (IntAct/BioGRID) [PMID 26638075]; TUBB (IntAct/BioGRID) [PMID 26638075]; TUBB1 (IntAct/BioGRID) [PMID 27173435]; TUBB2B (IntAct/BioGRID) [PMID 26638075]; TUBB4B (IntAct/BioGRID) [PMID 21565611, 26638075]; ZNRD2 (IntAct/BioGRID) [PMID 28514442, 33961781].
NPHP4 is in a complex with BCAR1 (CORUM) [PMID 15661758]; DVL2 (CORUM) [PMID 22927466]; INVS (CORUM) [PMID 22927466]; JADE1 (CORUM) [PMID 22654112]; LATS1 (CORUM) [PMID 21555462]; NPHP1 (IntAct/CORUM) [PMID 14681455, 15661758, 17558407, 28401750]; RPGRIP1L (IntAct/CORUM) [PMID 14681455, 17558407, 22927466, 28401750].